Diabetic Autonomic Neuropathy
Homo sapiens, Enrichr library DisGeNET

Set type: genes associated with a disease
Resource: https://www.disgenet.org

Genes (14):
- CASP3 (caspase 3)
- CAT (catalase)
- CHRM2 (cholinergic receptor muscarinic 2)
- GRM5 (glutamate metabotropic receptor 5)
- HGF (hepatocyte growth factor)
- INSR (insulin receptor)
- LEPR (leptin receptor)
- MME (membrane metalloendopeptidase)
- MMP2 (matrix metallopeptidase 2)
- MMP9 (matrix metallopeptidase 9)
- NTF3 (neurotrophin 3)
- SGK1 (serum/glucocorticoid regulated kinase 1)
- TGFB1 (transforming growth factor beta 1)
- TLR4 (toll like receptor 4)
